Organism: Rattus norvegicus
Source: Gene Ontology annotations
Aspect: biological process
Evidence codes: ISO sequence orthology

Genes annotated directly (1):
- Lhcgr (luteinizing hormone/choriogonadotropin receptor): acts upstream of or within, ISO

Further genes annotated to more specific terms (22):
Igf1r Clcn2 Nr5a2 Pomc Igf1 Rest H6pd Gh1 Dkk3 Mc2r Por Dab2 Nr3c1 Pde8b Atp1a1 Igf2 Dgkq Bmp2 Bmp6 Bmp5 Wnt4 Cyp17a1

GO term: regulation of steroid hormone biosynthetic process
Any process that modulates the frequency, rate or extent of the chemical reactions and pathways resulting in the formation of steroid hormones,compounds with a 1, 2, cyclopentanoperhydrophenanthrene nucleus that act as hormones.
Identifier: GO:0090030
Parent terms: is a regulation of hormone biosynthetic process; is a regulation of steroid biosynthetic process
Child terms with annotated genes: regulation of glucocorticoid biosynthetic process (12); regulation of aldosterone biosynthetic process (8); positive regulation of steroid hormone biosynthetic process (12); negative regulation of steroid hormone biosynthetic process (6)
